microRNA set: UGCGGAC
Species: Mus musculus
Database: miEAA, miRBase Seed family mature

microRNAs (1):
- mmu-miR-3077-5p
